Organism: Homo sapiens
Source: CellMarker 2.0
Tissue: Peripheral blood
Condition: normal

Marker genes (2):
- FCRL5 (Fc receptor like 5): experiment (PMID 30939125)
- ITGAX (integrin subunit alpha X): experiment (PMID 30939125)

Cell type: Resting memory B cell, Peripheral blood
Papers: B cell profiling in malaria reveals expansion and remodelling of CD11c+ B cell subsets. JCI insight 2019 (PMID 30939125)
